# GOMF_RNA_POLYMERASE_CORE_ENZYME_BINDING

Organism: Homo sapiens
Source: MSigDB 2026.2.Hs, GO molecular function

RNA polymerase core enzyme binding

Members (64):
- TAF7 (TATA-box binding protein associated factor 7)
- ESRRB (estrogen related receptor beta)
- ZNHIT6 (zinc finger HIT-type containing 6)
- TCF4 (transcription factor 4)
- AGO1 (argonaute RISC component 1)
- CTR9 (CTR9 component of Paf1/RNA polymerase II complex)
- NOP58 (NOP58 ribonucleoprotein)
- DHX9 (DExH-box helicase 9)
- AHR (aryl hydrocarbon receptor)
- POLR2M (RNA polymerase II subunit M)
- ERCC1 (ERCC excision repair 1, endonuclease non-catalytic subunit)
- ELOF1 (elongation factor 1)
- EDF1 (endothelial differentiation related factor 1)
- ERCC5 (ERCC excision repair 5, endonuclease)
- SCAF1 (SR-related CTD associated factor 1)
- WAC (WW domain containing adaptor with coiled-coil)
- RPRD1A (regulation of nuclear pre-mRNA domain containing 1A)
- RPRD1B (regulation of nuclear pre-mRNA domain containing 1B)
- FOXF2 (forkhead box F2)
- RPRD2 (regulation of nuclear pre-mRNA domain containing 2)
- CTDP1 (CTD phosphatase 1)
- RUVBL2 (RuvB like AAA ATPase 2)
- ZNF326 (zinc finger protein 326)
- GTF2E2 (general transcription factor IIE subunit 2)
- RPAP2 (RNA polymerase II associated protein 2)
- LEO1 (LEO1 component of Paf1/RNA polymerase II complex)
- GTF2B (general transcription factor IIB)
- ERBB2 (erb-b2 receptor tyrosine kinase 2)
- FBL (fibrillarin rRNA 2'-O-methyltransferase)
- DRAP1 (DR1 associated protein 1)
- PAF1 (PAF1 component of Paf1/RNA polymerase II complex)
- RECQL5 (RecQ like helicase 5)
- AGO2 (argonaute RISC catalytic component 2)
- TP53 (tumor protein p53)
- AR (androgen receptor)
- SPTY2D1 (SPT2 chromatin protein domain containing 1)
- GPN1 (GPN-loop GTPase 1)
- SUPT4H1 (SPT4 homolog, DSIF elongation factor subunit)
- ESR1 (estrogen receptor 1)
- UVSSA (UV stimulated scaffold protein A)
- SMYD2 (SET and MYND domain containing 2)
- TAF1 (TATA-box binding protein associated factor 1)
- NCOA3 (nuclear receptor coactivator 3)
- TBP (TATA-box binding protein)
- ERCC4 (ERCC excision repair 4, endonuclease catalytic subunit)
- SMYD3 (SET and MYND domain containing 3)
- HNRNPU (heterogeneous nuclear ribonucleoprotein U)
- CCAR2 (cell cycle and apoptosis regulator 2)
- GTF2A1 (general transcription factor IIA subunit 1)
- MAF1 (MAF1 negative regulator of RNA polymerase III)
- WDR43 (WD repeat domain 43)
- PCF11 (PCF11 cleavage and polyadenylation factor subunit)
- URI1 (URI1 prefoldin like chaperone)
- RTRAF (RNA transcription, translation and transport factor)
- GTF2A2 (general transcription factor IIA subunit 2)
- GTF2F1 (general transcription factor IIF subunit 1)
- BRD4 (bromodomain containing 4)
- SCAF4 (SR-related CTD associated factor 4)
- SCAF8 (SR-related CTD associated factor 8)
- WHR1 (winged helix repair factor 1)
- ELP2 (elongator acetyltransferase complex subunit 2)
- RUVBL1 (RuvB like AAA ATPase 1)
- PCIF1 (phosphorylated CTD interacting factor 1)
- CDC73 (cell division cycle 73)

Exact source: GO:0043175
